nuclear lamina
Homo sapiens, Gene Ontology annotations

The fibrous, electron-dense layer lying on the nucleoplasmic side of the inner membrane of a cell nucleus, composed of lamin filaments. The polypeptides of the lamina are thought to be concerned in the dissolution of the nuclear envelope and its re-formation during mitosis. The lamina is composed of lamin A and lamin C filaments cross-linked into an orthogonal lattice, which is attached via lamin B to the inner nuclear membrane through interactions with a lamin B receptor, an IFAP, in the membrane.

Identifier: GO:0005652
Parent terms: is a cellular anatomical structure; part of nuclear envelope; part of nuclear periphery
Child terms with annotated genes: lamin filament (5)
Aspect: cellular component
Evidence codes: EXP inferred from experiment; IBA biological aspect of ancestor; IDA direct assay; IEA electronic annotation; IMP mutant phenotype; TAS traceable author statement

Genes annotated directly (13):
- LMNB1 (lamin B1): is active in, IBA; IEA | located in, EXP PMID:28716252; IMP PMID:32910914; IEA
- CASK (calcium/calmodulin dependent serine protein kinase): located in, IDA PMID:18664494 | part of, IDA PMID:18664494
- LBR (lamin B receptor): is active in, IEA
- PCNA (proliferating cell nuclear antigen): located in, IEA
- FAM111B (FAM111 trypsin like peptidase B): located in, IDA PMID:36610347
- NARF (nuclear prelamin A recognition factor): located in, TAS PMID:10514485
- SUV39H1 (SUV39H1 histone lysine methyltransferase): located in, EXP PMID:23695662; IEA
- LMNB2 (lamin B2): is active in, IBA | located in, IEA
- PRR14 (proline rich 14): located in, EXP PMID:24209742; IEA
- HLCS (holocarboxylase synthetase): located in, IDA PMID:14613969
- LMNA (lamin A/C): is active in, IDA PMID:2188730; IDA PMID:2344612; IDA PMID:24741066; IDA PMID:31548606; 4 more | located in, TAS PMID:8344919; IEA
- STX1B (syntaxin 1B): located in, IDA (existence overlaps interphase) PMID:18691641
- RNF220 (ring finger protein 220): located in, IMP PMID:33964137

Further genes annotated to more specific terms (2):
EIF6, LMNTD2
